# adenosylmethionine decarboxylase activity

Organism: Schizosaccharomyces pombe
Source: Gene Ontology annotations
Aspect: molecular function
Evidence codes: IBA biological aspect of ancestor; IEA electronic annotation

Catalysis of the reaction: S-adenosyl-L-methionine + H+ = S-adenosylmethioninamine + CO2.

Genes annotated directly (1):
- spe2 (adenosylmethionine decarboxylase Spe2): enables, IEA; IBA

Identifier: GO:0004014
Synonyms: adenosyl methionine decarboxylase activity
Parent terms: is a carboxy-lyase activity
